hsa-miR-34c-5p
Homo sapiens, Harmonizome dataset MiRTarBase microRNA Targets

Link: http://mirtarbase.mbc.nctu.edu.tw/php/detail.php?mirtid=MIRT006459
Set type: microRNA
Association: target gene-microRNA associations from low-throughput or high-throughput microRNA targeting studies
Measurement: association by data aggregation

Genes (19):
- HNF4A (hepatocyte nuclear factor 4 alpha)
- UNG (uracil DNA glycosylase)
- BCL2 (BCL2 apoptosis regulator)
- SOX2 (SRY-box transcription factor 2)
- MET (MET proto-oncogene, receptor tyrosine kinase)
- NOTCH4 (notch receptor 4)
- CDK4 (cyclin dependent kinase 4)
- CAV1 (caveolin 1)
- SRSF2 (serine and arginine rich splicing factor 2)
- MYC (MYC proto-oncogene, bHLH transcription factor)
- ZAP70 (zeta chain of T cell receptor associated protein kinase 70)
- MYCN (MYCN proto-oncogene, bHLH transcription factor)
- CCNE2 (cyclin E2)
- E2F3 (E2F transcription factor 3)
- MAPT (microtubule associated protein tau)
- NOTCH1 (notch receptor 1)
- ULBP2 (UL16 binding protein 2)
- NANOG (Nanog homeobox)
- MYB (MYB proto-oncogene, transcription factor)
